Gene list: Poikiloderma of Kindler
Species: Homo sapiens
Database: Enrichr library DisGeNET
Set type: genes associated with a disease
Resource: https://www.disgenet.org

Genes (14):
BMI1, CDKN2A, CKAP4, COL7A1, COMMD3-BMI1, FBLIM1, FERMT1, FERMT2, FERMT3, KRT5, PLEK, RPE65, TP63, UVRAG
